Organism: Homo sapiens
Source: Enrichr library ARCHS4 TFs Coexp
Set type: genes whose expression correlates most with the named gene across public RNA-seq samples
Resource: http://amp.pharm.mssm.edu/archs4

Genes (299):
ABCC8, AC011290.5, AC016549.1, AC023491.2, AC145141.1, AC243945.1, AFF4, AHCTF1, AKR7A2P1, AL022397.1, ANAPC1, AP1G1, AP3B1, ARFGEF2, ARID2, ARL6, ARL6IP6, ARPP19, ASXL1, ATL3, ATP13A3, ATXN1L, ATXN7, BLTP2, BPNT2,
BRAFP1, BRD2, BRPF1, BTBD1, C3orf49, CANX, CAPRIN1, CBFB, CBX4, CCDC6, CD44, CD55, CDH18, CDK9, CDKN1B, CDR2, CDYL2, CH507-42P11.8, CHD4, CHD8, CHM, CHML, CHMP1B2P, CHUK, CLPTM1L,
CLTC, CNOT1, CPQ, CPS1, CPSF2, CPT1A, CREBZF, CRTC3, CSDE1, CTC-436P18.5, CTD-2325A15.3, CUL4A, CXXC4, CYP2U1, CYP4V2, DDO, DERL1, DICER1, DIP2B, DMXL1, DNAJC1, DNAJC10, DNAJC13, DNAJC21, DUTP1,
EDEM3, EEIG1, EEIG2, EFCAB14, EIF2AK1, EIF4A2, EIF4B, EIF4E1B, ELL2, ERCC6, ERICH5, ERO1B, ESRRAP2, ESYT2, ETF1, EXOC8, F11, FAAH2, FAHD2P1, FAM120A, FAM133A, FAM168B, FAM199X, FREY1, FSTL3,
FUBP3, G6PC2, GALNT2, GATAD2A, GCN1, GDA, GEMIN4, GLP2R, GNA13, GPD2, GSK3B, GSTT2B, HEPACAM2, HIPK1, HOXC13, HSD17B4, HUWE1, ICE1, IDS, INS, INS-IGF2, IPO7, IQGAP1, ITPR3, JPH1,
KAT6A, KCNC4, KCNG3, KCNMA1, KDM2A, KDM5C, KHDC4, KIFC3, KPNA4, LAMA1, LARP1, LIFR, LIN54, LINC00680, LMBRD2, LRRC58, LY6K, MAFK, MBL1P, MED13, MED13L, MEF2D, MNX1, MOB1B, MON1A,
MPP7, MRPS30, MTA2, MTCO2P19, MTHFD1, MTOR, MYC, MYO1E, NKX2-2, NOP9, NSUN2, NUCB2, NUFIP2, NUP153, NUP188, NUP205, NUP210, OGDHL, OPA1, OR2L1P, OSBP, PACRG, PALS1, PATL1, PDCD4,
PDE4D, PER3, PGBD3, PIP5K1A, PLCXD3, PLEKHM2, PLK2, PLOD2, PM20D2, PPM1D, PPP1R15B, PPTC7, PRDM4, PRKDC, PRPF8, PTBP3, PTPN11, PURB, QSOX2, RAB26, RAB44, RAD23B, RBAK, RBCK1, RBM15,
RBM18, RHOB, RLIM, RNF169, ROCK2, RP11-111F5.5, RP11-1259L22.2, RP11-242C24.2, RP11-262D11.2, RP11-514P8.7, RP11-51L5.7, RP11-640M9.4, RP11-95P9.1, RP3-395C13.1, RP3-412A9.15, RP4-725G10.3, RPL12P11, RPL12P15, RPL12P27, RPL17P26, RPL23AP93, RPL3P10, RPRD2, RPS6KA3, RRM2B,
SCGN, SEC16A, SELENOI, SESN1, SF1, SGIP1, SGK1, SGMS2, SHISAL2B, SIK1, SLC27A2, SLC30A1, SLC30A8, SLC38A2, SLC41A2, SLC9D1, SMAD6, SMARCA2, SMCR8, SMIM13, SNX11, SNX25, SNX7, ST13, ST8SIA3,
STRAP, STRN, STXBP5L, SUSD4, TAF1D, TEAD1, TEKTIP1, TFDP1, TGOLN2, THAP12, TIMM17BP1, TLK2, TMED7, TMEM107, TMEM17, TNKS2, TNNI3K, TNS3, TPM4, TRAPPC10, TRIB1, TRIM4, TSN, TWNK, UBE2Q1,
UBE3C, UBP1, UBQLN1, UGGT1, UHMK1, USP24, VIRMA, WBP11, WDR74, ZBED6, ZFP91, ZFR, ZGPAT, ZHX3, ZNF217, ZNF24, ZNF446, ZNF507, ZNF609, ZNF639, ZNF8-ERVK3-1, ZNF800, ZNF962P, ZXDA

Set: ZXDB human tf ARCHS4 coexpression
